# regulation of catecholamine secretion

Organism: Rattus norvegicus
Source: Gene Ontology annotations
Aspect: biological process
Evidence codes: ISO sequence orthology

Any process that modulates the frequency, rate or extent of the regulated release of catecholamines.

Genes annotated directly (1):
- Sdhd (succinate dehydrogenase complex subunit D): acts upstream of or within, ISO

Further genes annotated to more specific terms (63):
Abat, Adora2a, Adora2b, Adora3, Adra2a, Adra2c, Agt, Agtr2, C5, Cartpt, Chga, Chrm5, Chrna4, Chrna6, Chrna7, Chrnb2, Cnr1, Crh, Crhr1, Crhr2, Cxcl12, Drd2, Drd3, Dtnbp1, Entpd1,
Ffar3, Gabbr1, Gck, Ghsr, Grk2, Grm2, Grm5, Hrh3, Htr1b, Htr2a, Htr6, Kcna2, Kcnb1, Myo5a, Npy2r, Oprk1, Oprl1, Oxt, Oxtr, P2ry1, P2ry12, Pcp4, Pink1, Plcd1, Pnoc,
Prkcb, Ptger3, Ptgs1, Rab3a, Rtn4, Slc18a1, Snca, Sncg, Stx1a, Syt1, Syt11, Syt4, Syt7

Identifier: GO:0050433
Parent terms: is a regulation of amine transport; is a regulation of secretion by cell
Regulates: regulates catecholamine secretion
Child terms with annotated genes: regulation of dopamine secretion (37); regulation of epinephrine secretion (7); regulation of norepinephrine secretion (23); negative regulation of catecholamine secretion (22); positive regulation of catecholamine secretion (20)
